microRNA set: UGGGAAC
Species: Gallus gallus
Database: miEAA, miRBase Seed family mature

microRNAs (1):
gga-miR-6629-5p
